Disease: Shashi-Pena Syndrome
Species: Rattus norvegicus
Database: Rat Genome Database disease ontology annotations
Description: A neurodevelopmental syndrome characterized by delayed psychomotor development, variable intellectual disability, hypotonia, facial dysmorphism, and some unusual features, including enlarged head circumference, glabellar nevus flammeus, and deep palmar creases. (OMIM)
Identifier: DOID:9003728
Synonyms: SHAPNS
Parent terms: is a syndrome; is a Multiple Abnormalities
Evidence codes: ISO sequence orthology

Genes annotated directly (1):
- Asxl2 (ASXL transcriptional regulator 2): ISO from OMIM; ISO from ClinVar PMID:25741868
